Set: Hyperostosis-hyperphosphatemia syndrome
Species: Homo sapiens
Database: Enrichr library Rare Diseases AutoRIF Gene Lists
Set type: genes associated with a disease
Resource: https://amp.pharm.mssm.edu/geneshot/

Genes (9):
- GALNT13 (polypeptide N-acetylgalactosaminyltransferase 13)
- FGFR1 (fibroblast growth factor receptor 1)
- GALNT3 (polypeptide N-acetylgalactosaminyltransferase 3)
- GALNT12 (polypeptide N-acetylgalactosaminyltransferase 12)
- CRP (C-reactive protein)
- PTH (parathyroid hormone)
- FGF23 (fibroblast growth factor 23)
- GALNT8 (polypeptide N-acetylgalactosaminyltransferase 8)
- KL (klotho)
